NKX1-1 (NK1 homeobox 1)
Homo sapiens, ChEA3 tissue library, breast

Content: genes co-expressed with the factor in samples of this tissue

Co-expressed genes (300):
CT476828.1, CT476828.10, CT476828.12, CT476828.13, CT476828.14, CT476828.16, CT476828.17, CT476828.18, CT476828.19, CT476828.2, CT476828.23, CT476828.24, CT476828.25, CT476828.3, CT476828.4, CT476828.6, CT476828.9, DUX4L8, USP9YP26, RP5-1114G22.1, USP9YP36, RP11-336A10.7, RP5-1125M8.3, OFD1P4Y, BRK1P2,
AC010141.1, RBMY1D, TRAJ56, ATP6V0E1P4, RP6-60B16.1, RP11-339A11.3, RP11-118M12.1, DUX4L1, DUX4L2, DUX4L3, DUX4L5, DUX4L6, DAZ3, CGB8, CST6, HM190170.1, RP13-644M16.1, CGB5, RPS14P7, APOOP3, OFD1P2Y, BP-2168N6.3, DAZ2, RP1-85D24.4, ABHD17AP7,
SLC2A12, RP11-118M12.2, SNX3P1Y, AP001506.1, CTB-60B18.15, RP11-448N3.1, AC004004.2, CTB-60B18.23, RP11-483E23.5, AC079753.5, CTD-2060C23.1, RP11-586K12.7, OR51A2, EIF4A3P1, CTD-2014N11.3, RFC3P1, MTND1P35, FTLP18, IGKV2-29, BTBD16, RP11-179G8.1, RP1-151B14.9, OR5K1, TSPAN2, TGFB2,
KRTAP10-2, CHST3, ADAM19, PTTG1IP, IGKV2-36, RP11-392E22.3, RP11-963H4.2, FABP5P14, OR13D2P, PLLP, OR6K4P, ZNF877P, NPAP1P7, RP11-1292F20.1, RP11-485B17.12, SH3RF2, RBMY1B, OR5S1P, AC010141.8, AC005176.3, KRTAP19-10P, RP11-471M2.4, NOVA2, SLC25A1P2, AC007322.7,
XXBAC-BPG170G13.31, FBXO39, RP11-480D4.5, RP5-1033H2.1, AL133475.1, DYSF, AC068135.1, RP11-340I6.11, MTCYBP11, RBMY2JP, RP11-185J20.2, CDY3P, RP11-411B10.5, LL22NC03-23C6.15, RP11-285A15.1, RP11-768G3.1, RCN1P1, RP11-134C1.1, RP11-366N18.2, TRAPPC2P9, TNC, FAT3, RP11-108F14.1, AC010086.5, VASP,
CTA-21C21.1, RP11-373F14.2, RP11-490P13.2, RP11-441G8.1, AC126407.1, CDY15P, RP11-366N18.5, TRIM60P11Y, TBC1D19, HS3ST4, LINGO2, OR51A4, AC017019.1, RP11-98F19.1, USP9YP9, RP11-147B8.2, RBMY2YP, IGHVIII-13-1, MTND5P41, RP11-1299A16.1, AC006335.6, RFPL4AP7, CGB2, HBZP1, USP9YP6,
SPECC1, RP11-822P1.1, AC018712.2, RP11-338I24.1, RP11-548K12.11, IGHV2-5, RP11-654C22.1, RP11-109F19.1, ACTL9, PRICKLE1, RP4-562D20.2, ODAPH, IFFO2, MTND1P24, MCRIP2P2, DEFA7P, AC087651.1, PXDC1, RP4-655C5.7, RP11-31A23.1, TSPY18P, TSPY19P, USP9YP8, CGB7, USP9YP12,
IGLVI-38, RP11-1437A8.2, RP11-657G5.2, TRBV22OR9-2, ARL2BPP1, AL022345.11, TRIM60P5Y, OR8I4P, RP11-541G7.4, USP9YP30, AC007322.1, RP5-1051D14.2, RBMY2GP, RP11-467N20.11, RP11-932O9.3, OR8K4P, DLGAP5P1, GU182353.5, ESX1, USP9YP18, MTCYBP6, ABC12-47043100G14.2, AC005042.1, AC006499.9, AC007742.3,
AC008622.1, AC008641.1, AC010518.2, AC011380.1, AC012363.1, AC016734.1, AC018902.1, AC022210.1, AC026449.1, AC055866.1, AC069499.1, AC073130.2, AC098784.1, AC104581.1, AC105009.1, AL135842.1, AL138751.1, AL158839.1, AL356135.1, AP001888.1, CDY17P, CH17-184J24.2, CH17-184J24.3, CH17-184J24.4, CH17-220P3.1,
CH17-220P3.2, CH17-220P3.3, CR759815.1, CR847794.1, GPM6BP1, GPM6BP2, GU182354.3, GU182358.3, HSFY6P, HSFY7P, HSFY8P, IGHD1-1, IGHD1-14, IGHD1-20, IGHD1-26, IGHD1-7, IGHD1OR15-1A, IGHD1OR15-1B, IGHD2-21, IGHD2-8, IGHD4-11, IGHD4-17, IGHD4-23, IGHD4-4, IGHD4OR15-4A,
IGHD4OR15-4B, IGHD5-12, IGHD5-18, IGHD5-24, IGHD5-5, IGHD5OR15-5A, IGHD5OR15-5B, IGHD6-13, IGHD6-19, IGHD6-25, IGHD6-6, IGHD7-27, IGHVII-15-1, IGHVIII-22-2, MICG, NMTRS-TGA3-1, OFD1P13Y, RAB9AP2, RAB9AP5, RP1-66C13.2, RP11-145M9.2, RP11-157B13.10, RP11-324E6.8, RP11-467N20.8, RP5-1174J21.1,
RP6-166C19.18, RP6-166C19.23, ELOCP10, ELOCP11, ELOCP15, ELOCP16, ELOCP26, ELOCP34, ELOCP4, ELOCP5, ELOCP8, TRBD1, TRDD1, TRDD2, TRDD3, TRIM60P10Y, TRIM60P9Y, TSPY16P, USP9YP17, USP9YP23, USP9YP24, WI2-1043J20.1, ZNF736P12Y, ZNF736P2Y, RP11-147B8.3
